norepinephrine secretion
Rattus norvegicus, Gene Ontology annotations

The regulated release of norepinephrine by a cell. Norepinephrine is a catecholamine and it acts as a hormone and as a neurotransmitter of most of the sympathetic nervous system.

Identifier: GO:0048243
Synonyms: noradrenaline secretion
Parent terms: is a signal release; is a catecholamine secretion
Aspect: biological process
Evidence codes: IMP mutant phenotype; ISO sequence orthology

Genes annotated directly (2):
- Comt (catechol-O-methyltransferase): acts upstream of or within, ISO
- Nisch (nischarin): involved in, IMP PMID:15028598
